GO term: clathrin binding
Species: Homo sapiens
Database: Gene Ontology annotations
Description: Binding to a clathrin heavy or light chain, the main components of the coat of coated vesicles and coated pits, and which also occurs in synaptic vesicles.
Identifier: GO:0030276
Parent terms: is a protein binding
Child terms with annotated genes: clathrin heavy chain binding (11); clathrin light chain binding (7)
Aspect: molecular function
Evidence codes: IBA biological aspect of ancestor; IDA direct assay; IEA electronic annotation; IPI physical interaction; ISS sequence or structural similarity; NAS non-traceable author statement; TAS traceable author statement

Genes annotated directly (19):
- AFTPH (aftiphilin): enables, IDA PMID:15758025; IEA; IBA
- AP2B1 (adaptor related protein complex 2 subunit beta 1): enables, TAS PMID:12121421; IPI with CLTCL1 PMID:19509056; IDA PMID:8262066; IEA; 1 more
- BIN1 (bridging integrator 1): enables, TAS (occurs in neuron) PMID:25051234
- CCDC158 (coiled-coil domain containing 158): enables, IDA PMID:39319391
- CLBA1 (clathrin binding box of aftiphilin containing 1): enables, IEA; IBA
- CLINT1 (clathrin interactor 1): enables, IPI with CLTC PMID:12429846; IBA; IEA
- DNAJC6 (DnaJ heat shock protein family (Hsp40) member C6): enables, ISS; IBA
- DNER (delta/notch like EGF repeat containing): enables, TAS PMID:11950833
- HIP1 (huntingtin interacting protein 1): enables, IDA PMID:11577110; IDA PMID:14732715; IEA
- HIP1R (huntingtin interacting protein 1 related): enables, IDA PMID:14732715; IEA
- LDLRAP1 (low density lipoprotein receptor adaptor protein 1): enables, IDA PMID:12221107; IDA PMID:12451172
- LRRK2 (leucine rich repeat kinase 2): enables, IPI with UniProtKB:Q68FD5 (occurs in brain) PMID:21307259
- NCALD (neurocalcin delta): enables, IDA PMID:11964161
- PICALM (phosphatidylinositol binding clathrin assembly protein): enables, IDA PMID:10436022; IDA PMID:16262731; IEA
- PIK3C2A (phosphatidylinositol-4-phosphate 3-kinase catalytic subunit type 2 alpha): enables, IDA PMID:11239472
- SYT6 (synaptotagmin 6): enables, IDA PMID:7791877
- TOM1 (target of myb1 membrane trafficking protein): enables, IDA PMID:16412388; IBA; IEA
- TOM1L1 (target of myb1 like 1 membrane trafficking protein): enables, IDA PMID:16412388; IBA; IEA
- TOM1L2 (target of myb1 like 2 membrane trafficking protein): enables, IDA PMID:16412388; IBA; IEA

Genes annotated directly: enables, IEA (10):
AP1B1, AP4B1, CD2AP, SCLT1, SMAP1, SNAP91, SYT1, SYT5, SYT7, TRPC5

Genes annotated directly: enables, IBA (6):
- ENTHD1 (ENTH domain containing 1)
- EPN1 (epsin 1)
- EPN2 (epsin 2)
- EPN3 (epsin 3)
- GAK (cyclin G associated kinase)
- MYCBPAP (MYCBP associated protein)

Complexes and other annotated entities (10):
- Neuronal AP-3 Adaptor complex, sigma3b variant: enables, NAS PMID:9545220
- AP-2 Adaptor complex, alpha2 variant: enables, NAS PMID:15941406
- Ubiquitous AP-1 Adaptor complex, sigma1a variant: enables, NAS PMID:25387275
- Endothelial AP-1 Adaptor complex, sigma1a variant: enables, NAS PMID:25387275
- AP-2 Adaptor complex, alpha1 variant: enables, NAS PMID:15941406
- Ubiquitous AP-3 Adaptor complex, sigma3a variant: enables, NAS PMID:9545220
- Neuronal AP-3 Adaptor complex, sigma3a variant: enables, NAS PMID:9545220
- Ubiquitous AP-3 Adaptor complex, sigma3b variant: enables, NAS PMID:9545220
- Ubiquitous AP-1 Adaptor complex, sigma1b variant: enables, NAS PMID:25387275
- Ubiquitous AP-1 Adaptor complex, sigma1c variant: enables, NAS PMID:25387275

Further genes annotated to more specific terms (12):
- CALY (calcyon neuron specific vesicular protein)
- CEMIP (cell migration inducing hyaluronidase 1)
- CLTA (clathrin light chain A)
- CLTB (clathrin light chain B)
- CLTC (clathrin heavy chain)
- CLTCL1 (clathrin heavy chain like 1)
- GPR107 (G protein-coupled receptor 107)
- LDLR (low density lipoprotein receptor)
- LMBRD1 (LMBR1 domain containing 1)
- LRP1 (LDL receptor related protein 1)
- NSG1 (neuronal vesicle trafficking associated 1)
- NSG2 (neuronal vesicle trafficking associated 2)
